pm4(WBbt:0003739)
Caenorhabditis elegans, WormEnrichr library Anatomic Associations WormBase 2018

Set type: genes associated with an anatomical structure

Genes (41):
- ace-3 (Carboxylic ester hydrolase)
- ace-4 (Carboxylic ester hydrolase)
- anmt-2 (Nicotinamide N-methyltransferase)
- avr-15 (Ig-like domain-containing protein;Neurotransmitter-gated ion-channel transmembrane domain-containing protein)
- cbs-1 (Cystathionine beta-synthase cbs-1)
- ceh-22 (Homeobox domain-containing protein;Homeobox protein ceh-22)
- chs-2 (Chitin synthase chs-2;chitin synthase)
- daf-12 (Nuclear hormone receptor HR3;Nuclear hormone receptor family member daf-12)
- dyn-1 (Dynamin)
- eat-2 (Neuronal acetylcholine receptor subunit eat-2)
- eat-20 (Abnormal pharyngeal pumping eat-20)
- eat-5 (Innexin eat-5)
- egl-19 (Voltage-dependent L-type calcium channel subunit alpha)
- F01F1.2 (COX assembly mitochondrial protein)
- F54C9.7 (uncharacterized protein)
- glc-2 (Glutamate-gated chloride channel subunit beta)
- gly-11 (Putative polypeptide N-acetylgalactosaminyltransferase 11)
- ilys-1 (lysozyme)
- inx-10 (Innexin;Innexin-10)
- inx-11 (Innexin;Innexin-11)
- inx-3 (Innexin-3)
- inx-6 (Innexin-6)
- inx-7 (Innexin;Innexin-7)
- inx-8 (Innexin-8)
- inx-9 (Innexin)
- itr-1 (Inositol 1,4,5-trisphosphate receptor itr-1)
- lam-3 (Laminin subunit alpha lam-3)
- let-60 (Ras protein let-60)
- lev-11 (Levamisole resistant protein 11;Tropomyosin;Tropomyosin isoforms a/b/d/f;Tropomyosin isoforms c/e)
- mrpl-44 (Large ribosomal subunit protein mL44)
- myo-2 (Myosin-2)
- myrf-1 (Myelin regulatory factor homolog 1, N-terminal)
- nas-15 (Zinc metalloproteinase nas-15)
- nas-3 (Zinc metalloproteinase nas-3)
- nfi-1 (Nuclear factor I family protein)
- pnc-1 (nicotinamidase)
- rga-3 (Rho-GAP domain-containing protein)
- sap-49 (Splicing factor 3B subunit 4)
- sulp-3 (Sulfate permease family protein 3)
- sup-37 (C2H2-type domain-containing protein)
- tbx-2 (T-box protein 2)
